Organism: Rattus norvegicus
Source: Gene Ontology annotations
Aspect: cellular component
Evidence codes: IDA direct assay; IEA electronic annotation; ISO sequence orthology

Genes annotated directly (8):
- Stxbp1 (syntaxin binding protein 1): part of, IDA PMID:22810233
- Vipas39 (VPS33B interacting protein, apical-basolateral polarity regulator, spe-39 homolog): part of, ISO
- Synpo2 (synaptopodin 2): colocalizes with, IDA PMID:23434281
- Cplx2 (complexin 2): part of, IDA PMID:22810233
- Vps33b (VPS33B, late endosome and lysosome associated): part of, ISO
- Vps16 (VPS16 core subunit of CORVET and HOPS complexes): part of, IEA
- Vps11 (VPS11 core subunit of CORVET and HOPS complexes): part of, IEA
- Syt1 (synaptotagmin 1): part of, IDA PMID:22810233; IDA PMID:24973220

Further genes annotated to more specific terms (63):
- Aktip (AKT interacting protein)
- Cdc42 (cell division cycle 42)
- Cog1 (component of oligomeric golgi complex 1)
- Cog2 (component of oligomeric golgi complex 2)
- Cog3 (component of oligomeric golgi complex 3)
- Cog4 (component of oligomeric golgi complex 4)
- Cog5 (component of oligomeric golgi complex 5)
- Cog6 (component of oligomeric golgi complex 6)
- Cog7 (component of oligomeric golgi complex 7)
- Cog8 (component of oligomeric golgi complex 8)
- Eipr1 (EARP complex and GARP complex interacting protein 1)
- Exoc1 (exocyst complex component 1)
- Exoc2 (exocyst complex component 2)
- Exoc3 (exocyst complex component 3)
- Exoc3l1 (exocyst complex component 3-like 1)
- Exoc3l2 (exocyst complex component 3-like 2)
- Exoc3l4 (exocyst complex component 3-like 4)
- Exoc4 (exocyst complex component 4)
- Exoc5 (exocyst complex component 5)
- Exoc6 (exocyst complex component 6)
- Exoc7 (exocyst complex component 7)
- Exoc8 (exocyst complex component 8)
- Grip1 (glutamate receptor interacting protein 1)
- Hook1 (hook microtubule-tethering protein 1)
- Hook2 (hook microtubule-tethering protein 2)
- Hook3 (hook microtubule-tethering protein 3)
- Myrip (myosin VIIA and Rab interacting protein)
- Nbas
- Rab10 (RAB10, member RAS oncogene family)
- Rint1 (RAD50 interactor 1)
- Septin2 (septin 2)
- Sh3bp1 (SH3-domain binding protein 1)
- Stx17 (syntaxin 17)
- Tgfbrap1 (transforming growth factor, beta receptor associated protein 1)
- Tmem115 (transmembrane protein 115)
- Tnfaip2 (TNF alpha induced protein 2)
- Trappc1 (trafficking protein particle complex subunit 1)
- Trappc10 (trafficking protein particle complex subunit 10)
- Trappc11 (trafficking protein particle complex subunit 11)
- Trappc12 (trafficking protein particle complex subunit 12)
- Trappc13 (trafficking protein particle complex subunit 13)
- Trappc14 (trafficking protein particle complex subunit 14)
- Trappc2 (trafficking protein particle complex subunit 2)
- Trappc2b (trafficking protein particle complex 2B)
- Trappc2l (trafficking protein particle complex subunit 2L)
- Trappc3 (trafficking protein particle complex subunit 3)
- Trappc3l (trafficking protein particle complex subunit 3L)
- Trappc4 (trafficking protein particle complex subunit 4)
- Trappc5 (trafficking protein particle complex subunit 5)
- Trappc6b (trafficking protein particle complex subunit 6B)
- Trappc8 (trafficking protein particle complex subunit 8)
- Trappc9 (trafficking protein particle complex subunit 9)
- Vps18 (VPS18 core subunit of CORVET and HOPS complexes)
- Vps33a (VPS33A core subunit of CORVET and HOPS complexes)
- Vps39 (VPS39 subunit of HOPS complex)
- Vps41 (VPS41 subunit of HOPS complex)
- Vps51 (VPS51 subunit of GARP complex)
- Vps52 (VPS52 subunit of GARP complex)
- Vps53 (VPS53 subunit of GARP complex)
- Vps54 (VPS54 subunit of GARP complex)
- Vps8 (VPS8 subunit of CORVET complex)
- Washc1 (WASH complex subunit 1)
- Zw10 (zw10 kinetochore protein)

GO term: vesicle tethering complex
Any protein complex that plays a role in vesicle tethering.
Identifier: GO:0099023
Parent terms: is a protein-containing complex
Child terms with annotated genes: exocyst (18); GARP complex (5); COG complex (10); TRAPP complex (16); HOPS complex (12); CORVET complex (7); Dsl1/NZR complex (3)
